# positive regulation of fibronectin-dependent thymocyte migration

Organism: Homo sapiens
Source: Gene Ontology annotations
Aspect: biological process
Evidence codes: ISS sequence or structural similarity

Any process that activates or increases the frequency, rate or extent of fibronectin-dependent thymocyte migration.

Genes annotated directly (1):
- ADAM8 (ADAM metallopeptidase domain 8): involved in, ISS

Identifier: GO:2000415
Synonyms: positive regulation of fibronectin-dependent thymic lymphocyte migration
Parent terms: is a positive regulation of thymocyte migration; is a regulation of fibronectin-dependent thymocyte migration
Regulates: positively regulates fibronectin-dependent thymocyte migration
